# histone acetyltransferase complex

Organism: Candida albicans SC5314
Source: Gene Ontology annotations
Aspect: cellular component
Evidence codes: IBA biological aspect of ancestor

A protein complex that possesses histone acetyltransferase activity.

Genes annotated directly (1):
- GCN5 (histone acetyltransferase): part of, IBA

Further genes annotated to more specific terms (33):
YAF9, RVB2, SPT7, TAF12L, TRA1, RVB1, SAS3, SWC4, TAF12, CAALFM_C703620CA, EAF7, EAF3, NBN1, EPL1, ACT1, CAALFM_CR04450CA, ESA1, CAALFM_C700450CA, CAALFM_C304540CA, SAS2, EAF6, CGA1, VID21, SPT3, ADA2,
CAALFM_C503830CA, NGG1, SPT20, TAF10, CAALFM_C602310WA, CAALFM_C307050WA, ARP4, CAALFM_C303100CA

Identifier: GO:0000123
Synonyms: histone acetylase complex
Parent terms: is a protein acetyltransferase complex; part of chromatin
Child terms with annotated genes: SAGA-type complex (16); H3 histone acetyltransferase complex (2); H4 histone acetyltransferase complex (16)
